Therapeutic Target Database, successful target

Drugs by highest clinical status
Approved: Menthol (activator)
Phase 2: LY3526318
Phase 1: HX-100 (inhibitor)
Investigative: morphanthridine (activator); 2-methyl-1-(thiophen-2-yl)pent-1-en-3-one oxime (inhibitor); AMG-2504 (inhibitor); bromoacetone (activator); 2-methyl-1-(pyridin-4-yl)pent-1-en-3-one oxime (inhibitor); AMG-9090 (inhibitor); 4-oxo-nonenal (activator); 2-methyl-1-(thiophen-3-yl)pent-1-en-3-one oxime (inhibitor); AMG-7160 (inhibitor); dibutyl phthalate (activator); resolvin D2 (inhibitor (gating inhibitor)); prostaglandin A2 (activator); methyl isocyanate (activator); 2-pentenal (activator); dibenzoxazepine (activator); acetaldehyde (activator); omega-chloroacetophenone (activator); acrolein (activator); 1'-acetoxychavicol acetate (activator); TCS 5861528 (inhibitor (gating inhibitor)); chloropicrin (activator); oleocanthal (activator); benzyl bromide (activator); isovelleral (activator); super cinnamaldehyde (activator); AMG-5445 (inhibitor); chlorobenzylidene malononitrile (activator); 3-Methyl-4-phenylbut-3-en-2-one oxime (inhibitor); methyl p-hydroxybenzoate (activator); artepillin C (activator); A-967079 (antagonist); 1,6-hexamethylene diisocyanate (activator); MTSEA (activator); PF-4840154 (activator); gingerol (activator); 2-methyl-1-(pyridin-3-yl)pent-1-en-3-one oxime (inhibitor); methyl salicylate (activator); Formaldehyde (activator); icilin (activator); crotylaldehyde (activator); methylglyoxal (activator); cinnamaldehyde (activator); [3H]resolvin D1 (inhibitor (gating inhibitor)); NPPB (activator)

Function: Receptor-activated non-selective cation channel involved in detection of pain and possibly also in cold perception and inner ear function. Has a central role in the pain response to endogenous inflammatory mediators and to a diverse array of volatile irritants, such as mustard oil, garlic and acrolein, an irritant from tears gas and vehicule exhaust fumes. Acts also as a ionotropic cannabinoid receptor by being activated by delta(9)- tetrahydrocannabinol (THC), the psychoactive component of marijuana. Not involved in menthol sensation. May be a component for the mechanosensitive transduction channel of hair cells in inner ear, thereby participating in the perception of sounds. Probably operated by a phosphatidylinositol second messenger system.
Class: Transient receptor potential catioin channel
Synonyms: TRPA1; Ankyrin-like with transmembrane domains protein 1; ANKTM1
Gene: TRPA1
Target: Transformation-sensitive protein p120 (TRPA1)
